Organism: Homo sapiens
Source: miEAA, NPInter mature

microRNAs (23):
hsa-miR-1227-3p hsa-miR-138-2-3p hsa-miR-1909-3p hsa-miR-219a-1-3p hsa-miR-302a-3p hsa-miR-302b-3p hsa-miR-302c-3p hsa-miR-302d-3p hsa-miR-302e hsa-miR-3188 hsa-miR-34a-3p hsa-miR-34c-3p hsa-miR-372-3p hsa-miR-373-3p hsa-miR-4304 hsa-miR-520a-3p hsa-miR-520b-3p hsa-miR-520c-3p hsa-miR-520d-3p hsa-miR-520e-3p hsa-miR-520f-3p hsa-miR-551b-3p hsa-miR-571

microRNA set: POPDC2
